Organism: Homo sapiens
Source: Gene Ontology annotations
Aspect: cellular component
Evidence codes: IBA biological aspect of ancestor

Genes annotated directly (1):
- HACL2 (2-hydroxyacyl-CoA lyase 2): part of, IBA

GO term: acetolactate synthase complex
A dimeric (a large and a small chain) or tetrameric (two large and two small chains) enzyme complex. Catalyzes the formation of acetolactate from pyruvate.
Identifier: GO:0005948
Synonyms: acetohydroxyacid synthase complex
Parent terms: is a transferase complex; part of cytoplasm
